Organism: Homo sapiens
Source: Enrichr library Rare Diseases GeneRIF ARCHS4 Predictions
Set type: genes associated with a disease
Resource: https://www.ncbi.nlm.nih.gov/gene/about-generif

Genes (200):
ABCG2, ACE, ACSL5, ADAMDEC1, AHCYL2, AIF1L, ALDH6A1, ALDOB, AMN, ANPEP, AOC1, APOBEC1, AQP1, AQP2, ARSD, ATP1A1, ATP1B1, ATP6V0A4, ATP8B1, B3GNT3, BHMT, BKGD, BTNL3, BTNL8, C1orf115,
CA4, CAPN5, CDH16, CDH17, CDHR2, CDHR5, CDX1, CDX2, CEACAM1, CEACAM5, CEACAM7, CES2, CGN, CHP2, CLCA1, CLCA4, CLCNKA, CLCNKB, CLDN23, CLDN7, CLDN8, CLMN, CLRN3, CLTRN, CMTM4,
COBLL1, CPO, CRYL1, CUBN, CYP4F12, CYS1, DPEP1, EFCAB14, EFHD1, EGF, ELF3, ENPEP, ENTPD5, ENTPD8, EPB41L4B, EPCAM, EPS8L3, FABP1, FABP2, FABP6, FAM3D, FCGBP, FUT3, FXYD3, GATM,
GBA3, GCNT3, GGT6, GNA11, GPA33, GPR15LG, GUCA2A, GUCA2B, GUCY2C, HHLA2, HNF4G, HSD11B2, IL13RA1, ISX, ITM2B, KCNJ1, KCNJ16, KIF13B, KL, KRT20, LGALS4, LRRC19, LYPD8, MALL, MAOA,
MAPK13, MEP1A, MEP1B, MIOX, MISP, MOGAT2, MST1L, MTMR11, MUC13, MUC17, MYH14, MYO1A, MYO1D, MYO5B, NAT8, NHERF4, NPHS2, NXPE4, PAX2, PAX8, PBLD, PCK1, PDZK1, PHGR1, PIGR,
PKHD1, PLB1, PLEKHG6, PLS1, POF1B, PPP1R14D, PRR15, PRR15L, PRSS8, PTGER3, PTH1R, PTPRH, RANBP3L, RAP1GAP, RBM47, SCIN, SCNN1A, SDCBP2, SELENOP, SI, SLC10A2, SLC12A1, SLC12A3, SLC13A1, SLC13A2,
SLC13A3, SLC15A1, SLC16A12, SLC22A12, SLC22A2, SLC22A6, SLC22A8, SLC23A1, SLC26A2, SLC34A1, SLC36A1, SLC39A5, SLC3A1, SLC44A4, SLC4A4, SLC51B, SLC5A1, SLC5A12, SLC60A1, SLC6A19, SLC7A9, SLC9A3, SMPDL3A, SOWAHA, ST14,
ST6GALNAC1, TFCP2L1, TGOLN2, TINAG, TJP3, TMBIM1, TMEM127, TMEM238L, TMEM37, TMEM45B, TMEM54, TMEM72, TMIGD1, TMT1A, TSPAN8, TUBAL3, UGT2A3, UMOD, USH1C, VAV3, VIL1, VILL, WDR72, XPNPEP2, ZG16

Gene list: Bartter's syndrome
